PMC3161159 F1
Homo sapiens, Enrichr library PFOCR Pathways 2023

Study: PMC3161159
Set type: genes read from a pathway figure of a published paper
Resource: https://pfocr.wikipathways.org/

Genes (9):
- ALDH1A1 (aldehyde dehydrogenase 1 family member A1)
- ALDH1A2 (aldehyde dehydrogenase 1 family member A2)
- ALDH1A3 (aldehyde dehydrogenase 1 family member A3)
- CYP26A1 (cytochrome P450 family 26 subfamily A member 1)
- CYP26B1 (cytochrome P450 family 26 subfamily B member 1)
- CYP26C1 (cytochrome P450 family 26 subfamily C member 1)
- LRAT (lecithin retinol acyltransferase)
- RARA (retinoic acid receptor alpha)
- RARB (retinoic acid receptor beta)
